negative regulation of adipose tissue development (GO:1904178)
Mus musculus, miEAA, GO Annotations indirect mature

microRNAs (20):
mmu-miR-126a-3p mmu-miR-126a-5p mmu-miR-128-3p mmu-miR-129-5p mmu-miR-149-5p mmu-miR-155-5p mmu-miR-19b-3p mmu-miR-214-3p mmu-miR-23a-3p mmu-miR-301b-3p mmu-miR-344d-3p mmu-miR-344e-3p mmu-miR-369-3p mmu-miR-374b-5p mmu-miR-410-3p mmu-miR-541-5p mmu-miR-686 mmu-miR-7a-5p mmu-miR-7b-5p mmu-miR-9-5p
